Organism: Homo sapiens
Source: Harmonizome dataset DISEASES Text-mining Gene-Disease Association Evidence Scores
Set type: disease
Association: gene-disease associations from automated text-mining of biomedical literature
Measurement: association by text-mining

Genes (51):
- GCG (glucagon)
- GLYAT (glycine-N-acyltransferase)
- CBLIF (cobalamin binding intrinsic factor)
- TCN2 (transcobalamin 2)
- KRT6B (keratin 6B)
- THEM5 (thioesterase superfamily member 5)
- KRT6A (keratin 6A)
- DAND5 (DAN domain BMP antagonist family member 5)
- STAB2 (stabilin 2)
- CDKN2C (cyclin dependent kinase inhibitor 2C)
- SIX3 (SIX homeobox 3)
- FTL (ferritin light chain)
- FTH1 (ferritin heavy chain 1)
- HSPB7 (heat shock protein family B (small) member 7)
- SORD (sorbitol dehydrogenase)
- PRSS21 (serine protease 21)
- HLA-A (major histocompatibility complex, class I, A)
- SST (somatostatin)
- NDUFA5 (NADH:ubiquinone oxidoreductase subunit A5)
- B2M (beta-2-microglobulin)
- LPO (lactoperoxidase)
- CELA1 (chymotrypsin like elastase 1)
- CELA3B (chymotrypsin like elastase 3B)
- CBL (Cbl proto-oncogene)
- CD1C (CD1c molecule)
- TF (transferrin)
- MB (myoglobin)
- CDKN2B (cyclin dependent kinase inhibitor 2B)
- FGF7 (fibroblast growth factor 7)
- CYGB (cytoglobin)
- TTR (transthyretin)
- HLA-DQB3 (major histocompatibility complex, class II, DQ beta 3)
- ATP12A (ATPase H+/K+ transporting non-gastric alpha2 subunit)
- ATP4A (ATPase H+/K+ transporting subunit alpha)
- NTS (neurotensin)
- HLA-C (major histocompatibility complex, class I, C)
- TNNI2 (troponin I2, fast skeletal type)
- TNNT3 (troponin T3, fast skeletal type)
- ECEL1 (endothelin converting enzyme like 1)
- SPTBN1 (spectrin beta, non-erythrocytic 1)
- TPM2 (tropomyosin 2)
- KRT17 (keratin 17)
- KRT16 (keratin 16)
- LAX1 (lymphocyte transmembrane adaptor 1)
- TNS1 (tensin 1)
- EGFR (epidermal growth factor receptor)
- SERPING1 (serpin family G member 1)
- PTEN (phosphatase and tensin homolog)
- CD4 (CD4 molecule)
- HLA-DRB1 (major histocompatibility complex, class II, DR beta 1)
- PROS1 (protein S)

Set: tongue disease
